Organism: Xenopus laevis
Source: Alliance of Genome Resources disease annotations
Evidence codes: IEA electronic annotation

Associated genes (11):
- itgb2.L (integrin subunit beta 2 L homeolog): marker via orthology, IEA based on ITGB2 (Hsa)
- casp3.2.S (caspase 3, gene 2 S homeolog): marker via orthology, IEA based on CASP3 (Hsa)
- vcam1.S (vascular cell adhesion molecule 1 S homeolog): marker via orthology, IEA based on VCAM1 (Hsa)
- txn.L (thioredoxin L homeolog): marker via orthology, IEA based on TXN (Hsa)
- gja1.L (gap junction protein alpha 1 L homeolog): marker via orthology, IEA based on GJA1 (Hsa)
- hamp.L (hepcidin 1 L homeolog): marker via orthology, IEA based on HAMP (Hsa)
- vcam1.L (vascular cell adhesion molecule 1 L homeolog): marker via orthology, IEA based on VCAM1 (Hsa)
- gja1.S (gap junction protein alpha 1 S homeolog): marker via orthology, IEA based on GJA1 (Hsa)
- casp3.L (caspase 3, gene 1 L homeolog): marker via orthology, IEA based on CASP3 (Hsa)
- hamp.S (hepcidin 1 S homeolog): marker via orthology, IEA based on HAMP (Hsa)
- casp3.2.L (caspase 3, gene 2 L homeolog): marker via orthology, IEA based on CASP3 (Hsa)

Further genes annotated to more specific terms (10):
- adam17.S (ADAM metallopeptidase domain 17 S homeolog)
- adam17.L (ADAM metallopeptidase domain 17 L homeolog)
- myh6.L (myosin, heavy chain 6, cardiac muscle, alpha L homeolog)
- cd40.L (CD40 molecule, TNF receptor superfamily member 5 L homeolog)
- egfr.L (epidermal growth factor receptor L homeolog)
- egfr.S (epidermal growth factor receptor S homeolog)
- gsn.S (gelsolin S homeolog)
- cd40.S (CD40 molecule, TNF receptor superfamily member 5 S homeolog)
- myh6.S (myosin, heavy chain 6, cardiac muscle, alpha S homeolog)
- gsn.L (gelsolin L homeolog)

Disease: myocarditis
An extrinsic cardiomyopathy that is characterized as an inflammation of the heart muscle.
Identifier: DOID:820
Synonyms: Carditis; Myocardial Inflammation; Myocarditides
Parent terms: is a cardiomyopathy; is a extrinsic cardiomyopathy
Child terms with annotated genes: neonatal nephrocutaneous inflammatory syndrome (2); neonatal inflammatory skin and bowel disease 1 (2); autoimmune myocarditis (2); acute myocarditis (2); rheumatic myocarditis (4)
